Organism: Homo sapiens
Source: Gene Ontology annotations
Aspect: molecular function
Evidence codes: IBA biological aspect of ancestor; IEA electronic annotation; IMP mutant phenotype

Genes annotated directly (1):
- TRMU (tRNA mitochondrial 2-thiouridylase): enables, IMP PMID:15509579; IEA; IBA

GO term: tRNA-5-taurinomethyluridine 2-sulfurtransferase activity
Catalysis of 5-taurinomethyluridine in tRNA + a [protein]-S-sulfanylcysteine + ATP + a reduced electron acceptor = a 5-taurinomethyl-2-thiouridine in tRNA + a [protein]-L-cysteine + AMP + an oxidized electron acceptor + diphosphate + H+.
Identifier: GO:0061708
Parent terms: is a sulfurtransferase activity; is a catalytic activity, acting on a tRNA
